Pathway: Diphenhydramine H1-Antihistamine Action
Species: Rattus norvegicus
Database: SMPDB, Enrichment Map gene sets
Identifier: SMP0058785
Note: members projected from human orthologs

Genes (7):
Hrh1, Gnb1, Gnaq, Prkcb, Plcb1, Itpr1, Nfkb1
